SCGB2B2 (Homo sapiens): relations recorded in curated interaction databases

SCGB2B2 interacts with HNRNPL (BioGRID) [PMID 28611215]; UBQLN2 (IntAct/BioGRID) [PMID 32296183].